# IL17 signaling pathway(Homo sapiens)

Organism: Homo sapiens
Source: Harmonizome dataset WikiPathways Pathways 2014
Set type: pathway

Genes (30):
- AKT1 (AKT serine/threonine kinase 1)
- CEBPB (CCAAT enhancer binding protein beta)
- CEBPD (CCAAT enhancer binding protein delta)
- GSK3B (glycogen synthase kinase 3 beta)
- IKBKB (inhibitor of nuclear factor kappa B kinase subunit beta)
- IKBKG (inhibitor of nuclear factor kappa B kinase regulatory subunit gamma)
- IL17A (interleukin 17A)
- IL17B (interleukin 17B)
- IL17C (interleukin 17C)
- IL17D (interleukin 17D)
- IL17F (interleukin 17F)
- IL17RA (interleukin 17 receptor A)
- IL17RB (interleukin 17 receptor B)
- IL17RC (interleukin 17 receptor C)
- IL17RD (interleukin 17 receptor D)
- IL17RE (interleukin 17 receptor E)
- IL25 (interleukin 25)
- JAK1 (Janus kinase 1)
- JAK2 (Janus kinase 2)
- MAP3K7 (mitogen-activated protein kinase kinase kinase 7)
- MAPK1 (mitogen-activated protein kinase 1)
- MAPK3 (mitogen-activated protein kinase 3)
- NFKB1 (nuclear factor kappa B subunit 1)
- NFKBIB (NFKB inhibitor beta)
- RELA (RELA proto-oncogene, NF-kB subunit)
- SP1 (Sp1 transcription factor)
- STAT3 (signal transducer and activator of transcription 3)
- TRAF3 (TNF receptor associated factor 3)
- TRAF3IP2 (TRAF3 interacting protein 2)
- TRAF6 (TNF receptor associated factor 6)

Link: http://www.wikipathways.org/instance/WP2112_r63216
